guanine phosphoribosyltransferase activity
Canis lupus familiaris, Gene Ontology annotations

Catalysis of the reaction: GMP + diphosphate = guanine + 5-phospho-alpha-D-ribose 1-diphosphate.

Identifier: GO:0052657
Parent terms: is a purine phosphoribosyltransferase activity
Aspect: molecular function
Evidence codes: IEA electronic annotation; ISS sequence or structural similarity

Genes annotated directly (1):
- HPRT1 (hypoxanthine phosphoribosyltransferase 1): enables, ISS; IEA
